Organism: Rattus norvegicus
Source: Gene Ontology annotations
Aspect: molecular function
Evidence codes: IBA biological aspect of ancestor; IEA electronic annotation; ISO sequence orthology; ISS sequence or structural similarity

Genes annotated directly (2):
- Cept1 (choline/ethanolamine phosphotransferase 1): enables, IEA; ISS; IBA; ISO
- Chpt1 (choline phosphotransferase 1): enables, IEA; ISS; IBA; ISO

GO term: diacylglycerol cholinephosphotransferase activity
Catalysis of the reaction: CDP-choline + 1,2-diacylglycerol = CMP + a phosphatidylcholine.
Identifier: GO:0004142
Parent terms: is a CDP-alcohol phosphatidyltransferase activity
